inner integument, flower
Oryza sativa, Plant Cell Marker DataBase

Plant Ontology: PO:0020022
Tissue: flower

Markers, experimental evidence (1):
- LOC9270401 (phosphate transporter PHO1-1-like): PMID 32484878
